# maturation of SSU-rRNA (GO:0030490)

Organism: Caenorhabditis elegans
Source: WormEnrichr library GO Biological Process 2018
Set type: genes annotated to a Gene Ontology biological process

Genes (27):
F52C12.2, F55F8.3, K05C4.5, lpd-2, lsm-6, mrps-11, mrps-9, nath-10, nobh-1, nol-10, nol-14, rha-2, riok-1, riok-2, riok-3, rps-14, rps-16, rps-28, rps-8, snu-13, T22H9.1, tag-151, toe-1, wdr-46, Y41C4A.9,
Y53C12B.1, Y61A9LA.10
